single-stranded rna binding
Homo sapiens, Harmonizome dataset GO Molecular Function Annotations 2015

Interacting selectively and non-covalently with single-stranded RNA. (Gene Ontology, GO_0003727)

Link: http://amigo.geneontology.org/amigo/term/GO:0003727
Set type: molecular function

Genes (57):
- A1CF (APOBEC1 complementation factor)
- ADARB2 (adenosine deaminase RNA specific B2 (inactive))
- AGO1 (argonaute RISC component 1)
- AGO2 (argonaute RISC catalytic component 2)
- AGO3 (argonaute RISC catalytic component 3)
- AGO4 (argonaute RISC component 4)
- ANXA1 (annexin A1)
- ATXN1 (ataxin 1)
- CBX4 (chromobox 4)
- CBX6 (chromobox 6)
- CBX7 (chromobox 7)
- CBX8 (chromobox 8)
- CNBP (CCHC-type zinc finger nucleic acid binding protein)
- CPEB2 (cytoplasmic polyadenylation element binding protein 2)
- DDX1 (DEAD-box helicase 1)
- DDX3X (DEAD-box helicase 3 X-linked)
- DDX60 (DExD/H-box helicase 60)
- DHX58 (DExH-box helicase 58)
- DIS3L2 (DIS3 like 3'-5' exoribonuclease 2)
- DLX2 (distal-less homeobox 2)
- EIF4A3 (eukaryotic translation initiation factor 4A3)
- ENDOV (endonuclease V)
- HNRNPA1 (heterogeneous nuclear ribonucleoprotein A1)
- HNRNPC (heterogeneous nuclear ribonucleoprotein C)
- HNRNPF (heterogeneous nuclear ribonucleoprotein F)
- HNRNPH1 (heterogeneous nuclear ribonucleoprotein H1)
- IFIH1 (interferon induced with helicase C domain 1)
- IFIT5 (interferon induced protein with tetratricopeptide repeats 5)
- JMJD6 (jumonji domain containing 6, arginine demethylase and lysine hydroxylase)
- KHDRBS1 (KH RNA binding domain containing, signal transduction associated 1)
- KHDRBS2 (KH RNA binding domain containing, signal transduction associated 2)
- LONP1 (lon peptidase 1, mitochondrial)
- LSM14A (LSM14A mRNA processing body assembly factor)
- MSI1 (musashi RNA binding protein 1)
- MSI2 (musashi RNA binding protein 2)
- PABPC1 (poly(A) binding protein cytoplasmic 1)
- PABPC3 (poly(A) binding protein cytoplasmic 3)
- PABPC4 (poly(A) binding protein cytoplasmic 4)
- PATL1 (PAT1 homolog 1, processing body mRNA decay factor)
- PIWIL1 (piwi like RNA-mediated gene silencing 1)
- PNPT1 (polyribonucleotide nucleotidyltransferase 1)
- POLR2D (RNA polymerase II subunit D)
- POLR2G (RNA polymerase II subunit G)
- PTBP1 (polypyrimidine tract binding protein 1)
- RBM11 (RNA binding motif protein 11)
- RBMXL1 (RBMX like 1)
- RBPMS (RNA binding protein, mRNA processing factor)
- RIGI (RNA sensor RIG-I)
- SNRPC (small nuclear ribonucleoprotein polypeptide C)
- STRBP (spermatid perinuclear RNA binding protein)
- SYNCRIP (synaptotagmin binding cytoplasmic RNA interacting protein)
- THRA (thyroid hormone receptor alpha)
- TIA1 (TIA1 cytotoxic granule associated RNA binding protein)
- TLR7 (toll like receptor 7)
- TLR8 (toll like receptor 8)
- ZC3H14 (zinc finger CCCH-type containing 14)
- ZFP36 (ZFP36 zinc finger CCCH-type)
